PD227476
Homo sapiens, Probes & Drugs

Targets (19):
- BLM (BLM RecQ like helicase): biochemical pActivity 4.4
- MCL1 (MCL1 apoptosis regulator, BCL2 family member): biochemical pActivity 5.37
- KMT2A (lysine methyltransferase 2A): biochemical pActivity 4.9
- M1AAP: biochemical pActivity 4.03
- KDM4E (lysine demethylase 4E): biochemical pActivity 5.65
- CAWG_05553: cellular pActivity 5.84
- MPI (mannose phosphate isomerase): biochemical pActivity 4.92
- ALDH1A1 (aldehyde dehydrogenase 1 family member A1): biochemical pActivity 4.42
- TGR: biochemical pActivity 4.45
- GAA (alpha glucosidase): biochemical pActivity 5.05
- MAPT (microtubule associated protein tau): biochemical pActivity 4.88
- MEN1 (menin 1): biochemical pActivity 4.9
- RECQL (RecQ like helicase): biochemical pActivity 5.25
- POLB (DNA polymerase beta): biochemical pActivity 6.25
- APEX1 (apurinic/apyrimidinic endodeoxyribonuclease 1): biochemical pActivity 5.9
- FBXO3 (F-box protein 3): biochemical pActivity 4.9
- NSD2 (nuclear receptor binding SET domain protein 2): biochemical pActivity 5.28
- RORC (RAR related orphan receptor C): biochemical pActivity 5.05
- CASP6 (caspase 6): biochemical pActivity 6.06
